Organism: Homo sapiens
Source: Enrichr library ENCODE Histone Modifications 2015
Set type: genes marked by a histone modification in a cell type, from ChIP-seq
Resource: http://genome.ucsc.edu/ENCODE/downloads.html

Genes (1605):
ABCB10 ABCD1 ABCD2 ABITRAM ABLIM3 ABRACL ACAD11 ACBD3 ACBD6 ACIN1 ACO2 ACOT7 ACOX1 ACTA2 ACTL6A ACTR5 ACY3 ADAM15 ADAM23 ADAMTS14 ADAMTS8 ADGRL1 ADGRL2 ADI1 ADIPOR1
ADORA1 ADORA2B ADRA1B AGK AGL AGMO AGPAT1 AGPAT4 AHCY AHDC1 AHSA1 AKAP13 AKTIP ALDH16A1 ALDH18A1 ALDH5A1 ALDH7A1 ALG14 ALG9 ALOX15 ANGEL2 ANKK1 ANKRD18A ANKRD18B ANKRD19P
ANKRD36BP2 ANKRD42 ANKRD63 ANO1 ANXA4 AP3B2 AP3S2 AP5B1 AP5S1 APBB1 APEH APOC1 APOLD1 APP APPBP2 ARAP3 AREL1 ARHGAP11A ARHGAP20 ARHGEF11 ARHGEF12 ARHGEF26 ARIH2OS ARL6 ARL6IP4
ARMC3 ARMC6 ARMC8 ARPC4 ARPC4-TTLL3 ARRDC2 ASAH2B ASPHD1 ATF4 ATG4C ATL1 ATOH8 ATP12A ATP5MC2 ATP8A2 AUTS2 AXL B2M B3GALT5-AS1 B3GAT1 B3GAT2 B9D2 BAG2 BAK1 BARHL2
BBX BCAP29 BCL10 BCR BDKRB2 BICD1 BID BIVM BMERB1 BMP2 BMP8B BMS1 BNC2 BOC BPHL BRPF1 BRSK1 BRWD3 BTAF1 BTBD9 BTN3A1 BUD31 BYSL C14orf132 C17orf75
C1GALT1 C1RL-AS1 C2orf15 CA13 CA2 CA4 CA5B CACHD1 CACNA2D2 CACNB4 CALCR CALR CANT1 CAP2 CAPN1 CAPRIN1 CAPS2 CARD8-AS1 CARMIL2 CASP6 CASP9 CASTOR3P CASZ1 CBLL1 CBX2
CBX3 CCDC102A CCDC110 CCDC126 CCDC138 CCDC157 CCDC170 CCDC178 CCDC184 CCDC186 CCDC22 CCDC28B CCDC38 CCDC39 CCDC50 CCDC63 CCDC77 CCNT1 CCSAP CD200 CD2AP CD55 CD83 CDC14B CDC42EP3
CDCA5 CDCA7L CDH18 CDH2 CDK11A CDK11B CDK13 CDK2AP2 CDK5RAP3 CDK6 CDYL2 CECR3 CEMIP CEMIP2 CENPBD1P CENPM CENPO CENPP CENPT CEP162 CEP250 CEP44 CEP95 CERCAM CERS2
CFAP206 CFAP298 CFAP299 CFAP300 CFAP418 CFAP47 CFAP68 CFAP69 CFAP77 CGREF1 CHCHD4 CHD3 CHN2 CHORDC1 CHRDL1 CHST3 CHST9 CHSY3 CIART CIBAR1 CIBAR1-DT CIDECP1 CIP2A CITED1 CKAP5
CKMT2 CKS2 CLCF1 CLDN1 CLDN19 CLEC2B CLMP CLTC CLUHP3 CLVS2 CLXN CNIH1 CNN2 CNNM2 CNRIP1 CNTFR CNTN1 CNTN6 COCH COL12A1 COL23A1 COL24A1 COL6A4P1 COPA COPS8
COQ10A COQ6 CORO1B CORO7 CORO7-PAM16 COX15 CPEB1 CPEB2 CPOX CPT2 CPZ CR1L CRABP2 CRAMP1 CREB3L4 CREBL2 CRTC1 CRTC3 CRY1 CRY2 CRYZ CSAD CTDP1 CTSA CTSV
CUL1 CUX2 CX3CL1 CXADR CXCL2 CYB5D1 CYB5D2 CYP2J2 DAP3 DAPK1 DAW1 DAZAP1 DBF4 DCAF11 DCAF13 DCAF6 DCLK1 DCLK2 DCPS DCUN1D4 DDX1 DDX10 DDX11 DDX12P DDX55
DDX60L DELE1 DEMA1 DENND1B DGKH DHFR2 DHRS4L1 DHRS7B DHX57 DHX58 DIP2A DIS3L DLAT DLG4 DMRT3 DNAH11 DNAI3 DNAI7 DNAJB6 DNAJC10 DNAJC14 DNAJC4 DNAJC7 DNM1 DPH3
DPH6 DPP3 DPY19L1 DPY19L2P3 DRC2 DRC8 DSP DTX3L DUOXA2 DUSP19 DUT DYNC1I2 DYNC1LI1 DYNC2I2 DYRK2 DYSF E2F5 E2F6 EAF1 EBLN3P ECPAS EDN1 EED EEF1AKMT3 EFCAB10
EFHC2 EFNA1 EFNA4 EFS EGLN3 EIF2AK4 EIF2S1 EIF3F EIF3I EIF4E1B EIF4EBP1 EIF4G3 EIF6 ELAVL2 ELK3 ELP1 EMILIN2 ENDOV ENKUR ENO1 ENOSF1 ENTREP3 EOMES EPB41L3 EPC2
EPCAM EPHA5 EPHB6 EPM2A ERBIN ERCC6L2 ERCC8 ETFRF1 ETS2 EVPL EXO1 EXOSC3 EXOSC4 EXOSC8 FABP5P3 FADS6 FAHD1 FAHD2A FAHD2B FAIM2 FAM110B FAM111A FAM114A2 FAM117B FAM163A
FAM174B FAM185A FAM201A FAM219B FAM78A FAM86B1 FAM86C1P FAM86DP FAM91A1 FANCA FANCC FARS2 FASTKD2 FBN1 FBXL19 FBXL21P FBXO11 FBXO21 FBXO36 FBXO8 FBXW8 FCF1 FCSK FGF19 FHIP1A
FIBCD1 FIRRM FIZ1 FKBP1A FKBP1A-SDCBP2 FLJ35024 FLT3 FOS FOSL1 FOXL2NB FRG1BP FRZB FSIP1 FST FTL FUT2BP FUZ FXYD6-FXYD2 FYTTD1 FZD2 FZD6 FZD7 FZD8 GAB3 GABPB1-IT1
GABRQ GADD45B GALNT16 GARS1 GAS2 GBE1 GBGT1 GCNT2 GCOM1 GDF7 GGA1 GJA3 GJD2 GKAP1 GLIDR GLMN GLRB GLUL GLYCTK GMNN GNAI3 GNAQ GNB4 GNG12 GNG8
GOLIM4 GOLT1A GORASP1 GPATCH4 GPD1 GPM6B GPN1 GPN3 GPR107 GPR137 GPR161 GPR27 GPR68 GPR78 GPR83 GPRC5A GPX1 GRAMD1B GRB14 GRIA2 GRIA3 GRM5 GRM6 GRM7 GRM8
GRSF1 GRWD1 GSTK1 GTF2A1 GTF2H2C GTF2H2C_2 GTF3C4 GULP1 GUSBP5 H1-3 H1-4 H1-5 H2AC20 H2AC4 H2BC15 H2BC26 HAGH HAR1B HAX1 HBM HCN4 HEATR6 HECTD2 HECW2 HERC5
HEXD HEXIM1 HFM1 HIPK1 HIPK3 HIVEP1 HLA-L HLCS HMG20A HMGN4 HOXA1 HOXA11-AS HOXA4 HOXA5 HOXB5 HOXC10 HOXC12 HOXD13 HOXD9 HS3ST2 HSD11B1L HSD17B4 HSD17B7 HSD17B7P2 HSPA6
HSPB8 HSPBAP1 HTR3A HTR7 HTRA2 HTT HUNK HYMAI IAH1 ICA1 ICA1L ICAM1 IDNK IER2 IFI6 IFIT5 IFT56 IFT70B IGF1R IGF2BP2 IGF2BP3 IGFBP3 IK IKZF1 IL12A
INAFM1 INAVA ING1 INPP5J INSM1 INSR INTU INVS IQSEC3 IRAK3 IRF1 IRX6 ISY1 ISY1-RAB43 ITGB4 ITGBL1 ITPA ITPRIPL2 ITSN2 IVD JADE2 JAK2 JAM2 JARID2 JAZF1-AS1
JDP2 JOSD2 JPH4 JTB KAT6B KBTBD11 KBTBD4 KCNAB1 KCNC1 KCND2 KCNF1 KCNG4 KCNK9 KCNMA1 KCNN1 KCNV1 KCTD10 KCTD20 KCTD21 KDM4C KDM5B KDM5C KHDC1 KIAA0586 KIAA1217
KIAA1586 KIAA1755 KIF12 KIRREL1 KLC2 KLF3-AS1 KLHDC1 KLHL2 KLHL23 KLHL41 KMT5B KNL1 KPNA3 KPTN KRTAP3-2 KXD1 KY LACC1 LAMP5 LAPTM4A LAPTM4B LETM2 LGALS3 LGALSL LGI4
LGR4 LGR5 LHX6 LINC00115 LINC00240 LINC00574 LINC02875 LMF1 LNP1 LNPEP LOC100128071 LOC100128252 LOC100128292 LOC100128788 LOC100128811 LOC100129387 LOC100129845 LOC100130581 LOC100130950 LOC100130987 LOC100131193 LOC100131320 LOC100131347 LOC100131434 LOC100132352
LOC100133315 LOC100133957 LOC100134368 LOC100134713 LOC100144602 LOC100271836 LOC100286938 LOC100287944 LOC100288069 LOC100288974 LOC100289509 LOC100289561 LOC100294362 LOC100505678 LOC100505681 LOC100505715 LOC100505854 LOC100505876 LOC100505933 LOC100506451 LOC100506660 LOC100507050 LOC100507217 LOC100507401 LOC100507462
LOC100507466 LOC100507588 LOC100507589 LOC100630923 LOC158572 LOC253962 LOC283392 LOC284385 LOC284865 LOC285501 LOC286002 LOC286190 LOC338651 LOC338799 LOC339290 LOC340544 LOC387723 LOC388906 LOC389791 LOC400027 LOC401463 LOC439994 LOC440434 LOC550643 LOC595101
LOC642236 LOC642846 LOC643650 LOC645513 LOC728024 LOC728392 LOC728613 LOC728739 LOC728743 LOC728752 LOC728819 LOC729178 LOC729234 LONP2 LPIN3 LPL LRAT LRFN4 LRIT1 LRRC32 LRRC37A3 LRRC42 LRRC4B LRRTM1 LRSAM1
LSM5 LTBP3 LUC7L2 LY6H LY6S-AS1 LYRM4 LYSMD2 MACF1 MACROH2A2 MADD MAGEL2 MAN2A1 MAN2B1 MAOA MAP1LC3A MAP1S MAP3K13 MAP3K20 MAP3K6 MAP3K9 MAPK6 MARCHF1 MARCHF6 MARCHF8 MARCHF9
MASTL MATCAP2 MATN3 MBD1 MCC MCFD2 MCOLN3 MCTS1 MDGA1 MDK MED11 MED14 MED20 MED9 MEGF9 MEIS1 MEPCE MESP1 METTL24 METTL2A METTL6 MEX3A MEX3B MFAP3 MFN1
MGC12916 MGC2752 MGST3 MICOS13 MID1 MIGA2 MINAR1 MINPP1 MIR124-1 MIR1469 MIR17HG MIR19A MIR30D MIR3124 MIR3184 MIR320A MIR3613 MIR3621 MIR3655 MIR3661 MIR3678 MIR3928 MIR423 MIR4442 MIR4469
MIR4508 MIR4687 MIR4733 MIR4767 MIR4783 MIR4792 MIR564 MIR574 MIR760 MIR933 MIRLET7I MKRN3 MLF2 MLLT3 MLST8 MND1 MOB2 MOB4 MOGS MPHOSPH8 MPLKIP MPZL3 MRGBP MRM2 MROH6
MROH8 MRPL11 MRPL13 MRPL33 MRPL4 MRPL44 MRPL48 MRPL57 MRPS12 MRPS6 MSANTD2 MTBP MTHFS MTIF3 MTRF1L MTTP MUTYH MX1 MXI1 MYB MYNN MYO16 MYO3B MYOG MYOM2
MYRIP MYZAP MZT2A N4BP2 N4BP2L1 NAA38 NAGK NAGLU NAGPA NAP1L1 NARF NAV1 NBPF3 NCAPD2 NCDN NCR3LG1 NDUFS3 NDUFS5 NDUFV2 NECAB1 NECTIN3 NEURL3 NFE2L2 NFKBIA NHLRC2
NHSL2 NIM1K NIPA1 NIPSNAP3B NIT2 NKAPD1 NKD2 NKX6-1 NME5 NNT NOCT NOG NOL8 NONO NOPCHAP1 NOTCH2NLA NPC1 NPFFR2 NPHP1 NPHP3-AS1 NPL NPR1 NR2E1 NR2F6 NRG1
NRG2 NSG2 NT5C NT5C1A NT5C3B NTN3 NUCB1 NUDT1 NUF2 NUP153 NUP155 NUP160 NUS1 OAS3 OAZ1 OCRL OGA OGDH OLFML3 ONECUT1 OPHN1 OTOF OTOP1 OTOP3 OTUD1
OTX1 OVCA2 P3H3 P4HTM PAIP1 PAK1IP1 PALS2 PAM PANK1 PANX2 PARD3B PARP14 PARP4 PART1 PASK PATZ1 PCARE PCDH17 PCDH7 PCDHA13 PCDHA7 PCDHB11 PCDHB14 PCDHB9 PCDHGB1
PCIF1 PCMT1 PCNX4 PCYOX1 PDCD5 PDE1C PDE9A PDK2 PDZRN3 PDZRN4 PELP1 PES1 PEX13 PEX5 PEX6 PFN2 PGAM1 PGBD2 PGGT1B PGM5P2 PHKA2 PHLDA3 PIGB PIGO PIGS
PIH1D2 PIP5K1A PIP5K1B PIR PITPNC1 PKIA PLCL1 PLEKHA2 PLEKHB2 PLEKHJ1 PLEKHM1P1 PLOD2 PLPP7 PLPPR2 PLPPR3 PLSCR3 PLTP PLXNC1 PMS2P1 PNKP PNPLA4 POGLUT2 POLR2A POLR2M POLR3D
POM121C PPIC PPIL3 PPIL6 PPP1CA PPP1R12A PPP1R13L PPP1R9A PPP2CB PPP2R3A PPP2R3C PPP2R5A PPP3R1 PPP6C PPP6R1 PQBP1 PREX2 PRIMA1 PRKCG PRKCI PRKD1 PRMT9 PRNP PROM1 PROS1
PRPF3 PRPF31 PRR18 PRR5-ARHGAP8 PRRG3 PRSS12 PRXL2A PSMB10 PSMB2 PSMB8 PSMC5 PSMD13 PSME3 PTCH2 PTGES2 PTMA PTP4A1 PTPA PTPN13 PTPN9 PTPRG PTRHD1 PTS PYGO1 PYGO2
RAB37 RAB40C RAB6D RABL2A RABL2B RAD23B RAI1 RALGAPA1 RANBP9 RAPGEF3 RAPGEF4 RASA1 RASGRP2 RASL10B RASSF10 RASSF2 RASSF6 RBFOX1 RBKS RBL1 RBM27 RBMS1 RCAN1 RCAN3 RCAN3AS
RECK REEP1 REXO1 RFC4 RFTN1 RGMB RGS6 RHBDF1 RHEB RHOBTB3 RHOJ RIC3 RIMS2 RIT1 RITA1 RMC1 RNF103-CHMP3 RNF138P1 RNF144B RNF145 RNF167 RNF169 RNF175 RNF185 RNF19B
RNF217-AS1 RNF38 RNF40 RNF5P1 RNPC3 RNPS1 RO60 RPL12 RPL15 RPL23AP53 RPL23AP7 RPL23AP82 RPL27A RPL32P3 RPLP1 RPP38-DT RPRD2 RPS10 RPS10-NUDT3 RPS12 RPS15 RPS19 RPS26 RPS27 RPSAP52
RSL1D1 RSPH3 RUBCN RUBCNL RUSC1-AS1 RXFP3 RXRG RYBP S100A10 S100A6 SAMD11 SANBR SAP30 SARM1 SCAF8 SCCPDH SCGN SCN1B SCRT2 SCYL2 SCYL3 SDHC SDK1 SEC22C SEC61G
SELENOO SELENOV SEPTIN7P9 SEPTIN8 SERINC4 SERPINI1 SERTAD4 SETD6 SETD7 SETD9 SF3B4 SFI1 SFXN1 SFXN3 SGCB SGF29 SGIP1 SGK3 SH2B1 SH2D5 SH3GL2 SHFL SHISA2 SHISA4 SHISA5
SHKBP1 SHOX2 SHTN1 SIAH1 SIDT2 SIN3A SIX1 SIX4 SLA SLC12A5 SLC12A7 SLC15A1 SLC16A13 SLC18B1 SLC19A3 SLC1A2 SLC1A3 SLC1A4 SLC25A15 SLC25A38 SLC25A43 SLC2A1 SLC33A2 SLC35E2B SLC35F2
SLC35F3 SLC37A2 SLC39A1 SLC48A1 SLC4A1AP SLC5A3 SLC5A6 SLC5A8 SLC6A20 SLC6A6 SLC6A9 SLC71A2 SLC71A3P SLC9A1 SLC9A7P1 SLC9A8 SLIRP-OT1 SLITRK3 SLITRK5 SLK SLMAP SMAD3 SMARCD3 SMC2 SMG7
SMG7-AS1 SMG8 SMIM13 SMIM43 SMOX SMTN SMYD2 SNAI1 SNAP47 SNAP91 SNAPC2 SNAPIN SNORA14B SNORA50C SNORA78 SNORD12C SNORD26 SNORD27 SNORD48 SNORD50A SNORD54 SNORD55 SNORD60 SNORD61 SNORD68
SNORD74 SNRPD3 SNTB1 SNX25 SNX31 SNX32 SOWAHB SOWAHD SOX12 SOX13 SOX7 SP3 SPACA5 SPAG6 SPAG7 SPAST SPATA2 SPATS2 SPCS3 SPDL1 SPEF2 SPEN-AS1 SPIN2B SPMIP4 SPOCK3
SPPL2A SPRED1 SPSB4 SPTSSB SRGAP1 SRP54 SRP9 SRSF8 SS18L1 SS18L2 ST13 ST6GAL1 ST8SIA3 STAG3L4 STEAP1 STK11IP STK17A STK33 STMN3 STMND1 STPG2 STRN STX10 STX5 STX7
STX8 SUGP2 SULT1C4 SUMO3 SUPT7L SUZ12P1 SV2C SVBP SVIL SWSAP1 SYDE1 SYNM SYNPO2 SYPL2 SYT14 TAF1B TAF2 TAF3 TAF4 TAF6 TAPBPL TBC1D1 TBC1D14 TBC1D30 TBCD
TBCK TBXAS1 TCAF1 TCEAL3 TCN2 TCP11L1 TCTN1 TEFM TEKT4P2 TERF1 TFAP2A TGFBI TGOLN2 THAP1 THAP11 THAP4 THAP8 THOC6 THRB TIMM50 TIMM9 TLCD4-RWDD3 TLCD5 TLE2 TLK2
TM2D1 TM6SF2 TM9SF1 TMED8 TMEM123 TMEM130 TMEM131 TMEM138 TMEM14B TMEM17 TMEM176A TMEM178A TMEM198B TMEM215 TMEM216 TMEM220 TMEM230 TMEM234 TMEM25 TMEM253 TMEM35B TMEM38B TMEM42 TMEM45A TMEM64
TMEM69 TMEM72 TMEM91 TMIE TMT1A TMTC2 TNC TNFAIP3 TNFRSF18 TNRC6B TOB2P1 TOE1 TOM1L2 TOMM6 TONSL TOPORS TOR1AIP1 TOR1B TP53BP1 TPD52 TPP2 TRAF5 TRERF1 TRIB1 TRIB3
TRIM14 TRIM28 TRIM44 TRIM47 TRIM58 TRIM9 TRMT10A TRMU TRPA1 TRPC3 TRPM1 TRPM4 TSGA10 TSHZ2 TSNAXIP1 TSPAN31 TSSK3 TTC21A TTC23L TTC32 TTC9C TTLL11 TUBA4B TUBA8 TVP23B
TWF1 TWIST1 TXNDC17 TXNRD3 TYW1 TYW1B TYW5 UBAC2 UBASH3B UBE2D1 UBE3B UBL5 UBLCP1 UBN2 UBP1 UBXN2B UCP1 UHRF1 ULBP2 ULK1 UNK UPP1 UQCRFS1 UQCRH USH1G
USP11 USP16 USP25 USP27X USP5 VAMP4 VCAN VDAC1 VESTAR VGLL3 VPS13B VPS51 VWA2 VWC2 WASH2P WASHC2A WASHC2C WASHC2EP WBP1 WDFY3 WDR13 WDR18 WDR26 WDR70 WDR83
WDR83OS WHAMM WNK4 WSCD2 WWC2-AS2 XKR4 XKR7 YIPF6 YLPM1 YME1L1 YPEL5 YTHDF2 YWHAH-AS1 YY1AP1 ZBTB34 ZBTB44 ZC3H11A ZC3H12C ZCCHC12 ZCCHC14 ZCCHC7 ZDHHC21 ZDHHC22 ZFAND3 ZFP37
ZFP64 ZFP69 ZFPL1 ZFX ZGPAT ZIC2 ZMAT3 ZMYM4 ZMYND11 ZMYND12 ZNF133 ZNF134 ZNF140 ZNF165 ZNF181 ZNF2 ZNF200 ZNF202 ZNF211 ZNF22 ZNF234 ZNF264 ZNF273 ZNF286A ZNF304
ZNF322 ZNF335 ZNF33B ZNF365 ZNF391 ZNF41 ZNF417 ZNF419 ZNF428 ZNF431 ZNF446 ZNF462 ZNF487 ZNF518A ZNF543 ZNF559 ZNF559-ZNF177 ZNF566 ZNF568 ZNF57 ZNF581 ZNF583 ZNF587 ZNF628 ZNF629
ZNF639 ZNF641 ZNF646 ZNF658 ZNF675 ZNF688 ZNF697 ZNF702P ZNF717 ZNF765 ZNF774 ZNF778 ZNF780B ZNF782 ZNF787 ZNF813 ZNF815P ZNF829 ZNF84 ZNF850 ZNF853 ZNF92 ZNRF2P1 ZNRF2P2 ZSCAN21
ZSCAN25 ZSCAN31 ZXDA ZXDB ZZZ3

Set: H3K4me3 WERI-Rb-1 hg19
